Gene list: cardiac muscle fiber development (GO:0048739)
Species: Danio rerio
Database: FishEnrichr library GO Biological Process GeneRIF Predicted zscore
Set type: genes predicted for the term from their co-expression with genes already linked to it

Genes (85):
actn2b, ajuba, akt2, amotl2a, boc, cav1, cav3, cdh2, cdon, cemip2, col18a1a, col2a1b, col4a5, col4a6, creb3l2, dld, dtnba, dusp6, epha4a, ephb4b, fbn3, fermt2, fgf3, foxc1a, frem1b,
fzd2, gas6, gata5, gli2a, gpc4, hspg2, igf2bp1, inppl1a, ism1, itga5, itgb1a, jam3b, krt8, lamb1a, ldb3a, lrrc39, macf1a, mcamb, mdka, mef2ca, meis1b, mical2a, mmp15b, msrb3, myh10,
myo18aa, myo18ab, myo1cb, naca, net1, notch1b, notch3, nppa, pard6gb, pdgfra, pdlim7, plod1a, plxnb2a.1, ppp2r3a, rab11a, rnf207b, rock2a, smad1, smo, smyd1b, smyhc1, tfap2a, tgfb3, tnnt2a, tp53bp2a,
tpm4a, trim63a, unc45b, vclb, vdac2, wls, wnt5b, yap1, ybx1, zeb1b
